phosphate ion binding
Arabidopsis thaliana, Gene Ontology annotations

Binding to a phosphate ion.

Identifier: GO:0042301
Parent terms: is a anion binding
Aspect: molecular function
Evidence codes: IEA electronic annotation

Genes annotated directly (1):
- psbH (photosystem II protein H): enables, IEA
